GO term: ESCRT III complex disassembly
Species: Mus musculus
Database: Gene Ontology annotations
Description: The disaggregation of an ESCRT III complex into its constituent components.
Identifier: GO:1904903
Parent terms: is a ESCRT complex disassembly
Aspect: biological process
Evidence codes: IEA electronic annotation; ISO sequence orthology

Genes annotated directly (1):
- Vps4b (vacuolar protein sorting 4B): involved in, IEA; ISO
